# oncostatin-M-mediated signaling pathway

Organism: Mus musculus
Source: Gene Ontology annotations
Aspect: biological process
Evidence codes: IDA direct assay; IEA electronic annotation; ISO sequence orthology

The series of molecular signals initiated by oncostatin-M (OSM) binding to its receptor on the surface of a target cell, and ending with the regulation of a downstream cellular process, e.g. transcription. OSM can signal via at least two different receptors (a specific receptor and a LIF receptor) to activate different downstream signal transduction pathways.

Genes annotated directly (8):
- Lifr (LIF receptor alpha): involved in, IEA; ISO
- Stat3 (signal transducer and activator of transcription 3): involved in, ISO
- Jak1 (Janus kinase 1): involved in, ISO
- Il6st (interleukin 6 signal transducer): involved in, IDA PMID:39532904; IEA; ISO
- Osm (oncostatin M): involved in, IDA PMID:39532904; IEA; ISO
- Osmr (oncostatin M receptor): involved in, IDA PMID:39532904; IEA; ISO
- Ctf1 (cardiotrophin 1): involved in, IEA; ISO
- Jak2 (Janus kinase 2): involved in, IEA; ISO

Identifier: GO:0038165
Synonyms: oncostatin-M signaling pathway; OSM signaling pathway
Parent terms: is a cytokine-mediated signaling pathway
